Disease: hypomyelinating leukodystrophy 8
Species: Rattus norvegicus
Database: Rat Genome Database disease ontology annotations
Description: A hypomyelinating leukodystrophy characterized by autosomal recessive inheritance of early childhood onset of cerebellar ataxia, mild intellectual disabilities associated with diffuse hypomyelination and variable development of oligodontia and/or hypogonadotropic hypogonadism that has material basis in compound heterozygous mutation in the POLR3B gene on chromosome 12q23.
Identifier: DOID:0060797
Synonyms: 4H leukodystrophy 2; cerebellar hypoplasia with endosteal sclerosis; endosteal sclerosis-cerebellar hypoplasia syndrome; HLD8; hypomyelinating leukodystrophy 8 with or without oligodontia and-or hypogonadotropic hypogonadism
Parent terms: is a autosomal recessive disease; is a cerebellar ataxia; is a hypomyelinating leukodystrophy; is a osteosclerosis; is a Neurodevelopmental Disorders
Evidence codes: ISO sequence orthology

Genes annotated directly (2):
- Polr3a (RNA polymerase III subunit A): ISO from ClinVar PMID:21855841
- Polr3b (RNA polymerase III subunit B): ISO from OMIM; ISO from ClinVar PMID:16199547
